Phenotype: impaired ability to fire action potentials
Species: Rattus norvegicus
Database: Rat Genome Database, Mammalian Phenotype annotations
Description: anomaly resulting in reduced changes in membrane potentials occurring in nerve or other excitable tissue when excitation occurs
Identifier: MP:0002578
Parent terms: is a abnormal action potential

Genes whose perturbation gives this phenotype (1):
- Scn9a (sodium voltage-gated channel alpha subunit 9): PMID:31550995
